Disease: primary autosomal recessive microcephaly 22
Species: Homo sapiens
Database: Rat Genome Database disease ontology annotations
Description: A primary autosomal recessive microcephaly that has material basis in homozygous or compound heterozygous mutation in the NCAPD3 gene on chromosome 11q25.
Identifier: DOID:0051033
Synonyms: MCPH22
Parent terms: is a autosomal recessive primary microcephaly
Evidence codes: IAGP association of genotype and phenotype

Genes annotated directly (1):
- NCAPD3 (non-SMC condensin II complex subunit D3): IAGP from ClinVar; IAGP from OMIM; IAGP from ClinVar PMID:25741868
